Organism: Homo sapiens
Source: miEAA, miRTarBase mature

microRNAs (2):
hsa-miR-490-5p, hsa-miR-1468-5p

microRNA set: PSORS1C2
